# Glycine

Organism: Homo sapiens
Source: Harmonizome dataset MW Enzyme Metabolite Associations
Set type: metabolite
Association: protein-metabolite associations from low-throughput or high-throughput metabolomics studies
Measurement: association by data aggregation

The simplest (and the only achiral) proteinogenic amino acid, with a hydrogen atom as its side chain. (Chemical Entities of Biological Interest Ontology, CHEBI_15428)

Genes (22):
- AGXT (alanine--glyoxylate aminotransferase)
- AGXT2 (alanine--glyoxylate aminotransferase 2)
- ALAS1 (5'-aminolevulinate synthase 1)
- ALAS2 (5'-aminolevulinate synthase 2)
- AMT (aminomethyltransferase)
- ANPEP (alanyl aminopeptidase, membrane)
- AOC1 (amine oxidase copper containing 1)
- BAAT (bile acid-CoA:amino acid N-acyltransferase)
- DLD (dihydrolipoamide dehydrogenase)
- GARS1 (glycyl-tRNA synthetase 1)
- GART (phosphoribosylglycinamide formyltransferase, phosphoribosylglycinamide synthetase, phosphoribosylaminoimidazole synthetase)
- GATM (glycine amidinotransferase)
- GCAT (glycine C-acetyltransferase)
- GCSH (glycine cleavage system protein H)
- GLDC (glycine decarboxylase)
- GLYAT (glycine-N-acyltransferase)
- GNMT (glycine N-methyltransferase)
- GSS (glutathione synthetase)
- PIPOX (pipecolic acid and sarcosine oxidase)
- SARDH (sarcosine dehydrogenase)
- SHMT1 (serine hydroxymethyltransferase 1)
- SHMT2 (serine hydroxymethyltransferase 2)

Link: https://www.kegg.jp/entry/C00037
